# PC(20:4(8Z,11Z,14Z,17Z)/18:1(11Z))

Organism: Homo sapiens
Source: Harmonizome dataset HMDB Metabolites of Enzymes
Set type: metabolite
Association: protein-metabolite associations by manual literature curation
Measurement: association by literature curation

Genes (77):
ATP10A, ATP8B1, ATP9A, CLC, PLA2G2D, ATP8B2, BDH1, ATP10B, PITPNM2, PEMT, LPCAT1, PLD4, PLA2G4B, PNPLA6, ATP11C, PEBP1, PLA2G4C, PLCD3, ATP11B, ATP8B4, CHPT1, PLA2G12B, PLB1, PLA2G6, PLA2G4F,
PLA2G4E, PLD2, LPCAT2, PLA2G2C, APOA5, LYPLA1, SGMS1, ATP8B3, LCAT, ATP8A1, PITPNB, MOGAT2, PTDSS1, PITPNA, PCTP, ABCB4, PLA2G10, PLSCR2, PLA2G15, PLD6, CEPT1, PLA2G2A, PLD3, PLSCR1, PLA2G4A,
PLA2G2E, ATP10D, SCGB1A1, ATP8A2, PCYT1A, PLD1, PITPNM1, CHKA, PLTP, PLSCR4, ARFGAP1, LRAT, SGMS2, PLSCR3, ATP11A, PLSCR5, PEBP4, PLA2G12A, PLA2G1B, LPCAT3, PLA2G4D, PITPNM3, PLA2G3, LYPLA2, PCYT1B,
PLA2G2F, PLA2G5

Link: http://www.hmdb.ca/metabolites/HMDB08465
